microRNA set: regulation of chemotaxis
Species: Homo sapiens
Database: miEAA, miRPathDB GO Biological process mature

microRNAs (15):
- hsa-miR-224-5p
- hsa-miR-145-5p
- hsa-miR-144-3p
- hsa-miR-22-3p
- hsa-miR-23a-3p
- hsa-miR-296-5p
- hsa-miR-146a-5p
- hsa-miR-126-3p
- hsa-miR-200c-3p
- hsa-miR-451a
- hsa-miR-133b
- hsa-miR-223-3p
- hsa-miR-199a-5p
- hsa-miR-9-5p
- hsa-miR-21-5p
